Disease: 3MC syndrome 1
Species: Homo sapiens
Database: GenCC gene-disease validity submissions
Identifier: MONDO:0009770

Genes (1):
- MASP1 (MBL associated serine protease 1): strong (autosomal recessive, Labcorp Genetics (formerly Invitae)) PMID:21035106 PMID:21258343; definitive (autosomal recessive, G2P) PMID:17937425 PMID:21035106; strong (autosomal recessive, PanelApp Australia) PMID:21035106 PMID:21258343; definitive (autosomal recessive, ClinGen) PMID:21035106 PMID:21258343
